Disease: congenital hydrocephalus 4
Species: Mus musculus
Database: Alliance of Genome Resources disease annotations
Description: A congenital hydrocephalus that has material basis in heterozygous mutation in the TRIM71 gene on chromosome 3p22.
Identifier: DOID:0070685
Synonyms: Congenital Communicating Hydrocephalus 1; HYC4; HYDCC1; TRIM71-RELATED CONDITION
Parent terms: is a autosomal dominant disease; is a congenital hydrocephalus; is a communicating hydrocephalus
Evidence codes: IEA electronic annotation

Associated genes (1):
- Trim71 (tripartite motif-containing 71): implicated via orthology, IEA based on TRIM71 (Hsa)
